Organism: Homo sapiens
Source: ChEA3 tissue library, ovary
Content: genes co-expressed with the factor in samples of this tissue

Co-expressed genes (300):
FAM76A, RAP2B, APOOL, PER2, PAN3, MPZL3, PHACTR1, MAK, CARD16, BROX, TRAF3IP2, VRK3, ACVR2A, CD82, BTN3A2, USP4, IL1RN, BCL10, FAAH2, EFNA1, PLEKHA3, CCN6, DCUN1D3, SNX22, ARID5B,
VWA5A, MTPAP, SDCCAG8, DAAM1, ING3, BLNK, CLEC2B, SERINC5, B3GNT7, MAP3K8, RNF168, ELF3, RUBCN, PARD6B, HYPK, RP11-16E23.4, PLAUR, DAPP1, DCP1A, IAH1, SP110, C14orf39, POLR2J3, CASP1, RPL3P2,
SNX27, NR4A2, FRMD4B, HCST, GDAP2, C2orf68, GDPGP1, SOX4, RNASEK-C17orf49, TM2D1, CXCL3, RC3H1, ZNF165, S1PR2, FCER1A, CDKL1, C1orf162, CCL20, NCOA7, TMBIM4, BIRC3, TM2D3, IRF1, RP11-544M22.13, NUDT19,
CXCL8, TPPP3, CRYZL1, NAMPTP1, TNFAIP8, CD69, OSCP1, UBXN10, AGR3, TNFSF15, LRRC69, NME7, TOR1AIP2, RIN2, C1orf56, NKX3-1, CD86, NCALD, DNALI1, CD74, BLOC1S3, C6orf62, U2AF1L4, CLEC7A, MAP3K13,
TRAPPC2, FAM81B, KLHL28, PDGFA, CD83, IQCK, ARSH, NLRP3, RP11-217O12.1, HEPACAM, MDM4, SGPL1, DNAJC3, RBM23, SERPING1, RBM48, CFAP95, TNFRSF9, SENP5, BCL2L14, ZNF814, YPEL5, STRN3, RP11-468E2.4, SAT1,
TMEM35B, IL2RG, SELENOK, HINFP, IFITM1, BIK, RAB33B, RP11-111F16.2, ZNF474, TSPYL1, RAB3D, LNX1, CSF2RA, SLC25A26, CFAP126, RAB2B, ZNF302, TMEM265, CRTAM, CLK1, FTLP17, PGM5P2, SAMSN1, RP11-234B24.6, SLC30A4,
SMIM22, VAMP8, RP11-886H22.1, TMPRSS3, TMSB4XP4, BTBD9, RP11-628J14.1, PHKG1, PMAIP1, HLA-DPB1, SP100, KMT2E, ST3GAL1, IL10, EYA3, KCNJ2, KLF7P1, FILIP1L, VCAM1, NFIA, ZBTB43, HMGN2P4, HLA-DMA, BCL2A1, PAFAH1B2,
MIDEAS, IGSF6, GLUL, DRC9, CYP20A1, CNOT9, RPS6KA6, EAF2, SLC31A2, CLEC2D, LIPH, SLC44A4, GPM6A, IFT172, RP11-49K24.6, GABPB2, PSMB9, RNF24, SRGAP1, UCP2, HSP90AB6P, MAST4, RP11-18O11.2, ELF1, TMPRSS4,
IRF9, P2RX4, PSMB8, RBM7, CD80, UBE2D4, KLHL31, RP11-320P11.1, LRRC4, MARVELD2, MARCHF6, CEP41, PPM1K, LDHAP4, STK3, ACTBP2, PRRG3, GPNMB, LIN52, FCER1G, LRTM1, LIMS4, SLX4IP, KDF1, MAGEH1,
GBP2, IL17C, RPL21P12, CNOT4, LMBRD1, GPR183, KLLN, NAALADL2, LCP1, GALK2, DHRS3, LCLAT1, GEM, CYSTM1, FAM133B, MED28, DAMA-236L13.20, MS4A6A, SERPINB9, SHPRH, KCNE4, CTC-454I21.3, DNAAF11, RP11-115A15.2, IL32,
GSDMC, FUT2, CXCL14, RCAN3, AK9, ICA1, DEPP1, C11orf52, FCGR2B, TPI1P4, SLC39A11, DOK5, KLF7, S100A11P1, ATAD3C, CFI, UTP11, EXOSC6, IL2RA, SDCBP, ADGRF4, RP11-1035H13.3, TRAPPC2B, TECRP1, MPZL2,
RSPH1, HLA-DQB1, APOBEC3A, RP11-40H20.5, FTO, DNTTIP2, FOLR1, TNFAIP6, VAMP5, HYCC2, FMC1, RPL32P1, SPEF2, KRT17P6, SHOX, CCL22, AKAP9, CTSS, SPCS2, ZNF426, SLC12A8, ENPP5, ALG11, CTTNBP2NL, HARBI1

Transcription factor: FOXP1 (forkhead box P1)
